GO term: nuclear pore complex assembly
Species: Schizosaccharomyces pombe
Database: Gene Ontology annotations
Description: The aggregation, arrangement and bonding together of a set of components to form a nuclear pore complex.
Identifier: GO:0051292
Synonyms: NPC assembly; nuclear pore assembly; nuclear pore biogenesis; nuclear pore biosynthesis; nuclear pore complex biogenesis; nuclear pore complex biosynthesis
Parent terms: is a nuclear pore organization; is a pore complex assembly
Aspect: biological process
Evidence codes: EXP inferred from experiment; ISO sequence orthology

Genes annotated directly (1):
- ely5 (nuclear pore protein Ely5): involved in, ISO

Shown not to apply (1):
- cdc2 (cyclin-dependent protein kinase Cdk1/Cdc2): involved in, EXP PMID:35354597
